microRNA set: AURKAIP1
Species: Homo sapiens
Database: miEAA, miRTarBase mature

microRNAs (10):
hsa-miR-218-5p, hsa-miR-16-5p, hsa-miR-331-3p, hsa-miR-195-5p, hsa-miR-15a-5p, hsa-miR-424-5p, hsa-miR-497-5p, hsa-miR-15b-5p, hsa-miR-26a-5p, hsa-miR-6838-5p
